GO term: cellular response to cisplatin
Species: Macaca mulatta
Database: Gene Ontology annotations
Description: Any process that results in a change in state or activity of a cell (in terms of movement, secretion, enzyme production, gene expression, etc.) as a result of a cisplatin stimulus.
Identifier: GO:0072719
Parent terms: is a cellular response to chemical stimulus; is a response to cisplatin
Aspect: biological process
Evidence codes: IEA electronic annotation

Genes annotated directly (2):
- DDX11 (DEAD/H-box helicase 11): involved in, IEA
- TIMELESS (timeless circadian regulator): involved in, IEA
